# GLCCI1

Organism: Homo sapiens
Source: miEAA, miRTarBase mature

microRNAs (29):
hsa-miR-1227-3p, hsa-miR-129-5p, hsa-miR-153-5p, hsa-miR-192-5p, hsa-miR-21-5p, hsa-miR-27a-3p, hsa-miR-27b-3p, hsa-miR-297, hsa-miR-3149, hsa-miR-329-3p, hsa-miR-335-5p, hsa-miR-33a-5p, hsa-miR-33b-5p, hsa-miR-3612, hsa-miR-362-3p, hsa-miR-3680-3p, hsa-miR-3941, hsa-miR-4443, hsa-miR-450b-5p, hsa-miR-507, hsa-miR-550b-2-5p, hsa-miR-557, hsa-miR-5580-3p, hsa-miR-5590-5p, hsa-miR-603,
hsa-miR-650, hsa-miR-675-3p, hsa-miR-7847-3p, hsa-miR-8485
